Gene set: PMC5751789-12862 2017 1107 MOESM1 ESM.xlsx-S2 Up down-Table S2
Species: Homo sapiens
Database: Enrichr library Rummagene signatures
Study: PMC5751789
Set type: gene sets mined from supplementary tables of open-access papers
Resource: https://rummagene.com/

Labelled up (92):
- A2M (alpha-2-macroglobulin)
- ATF6 (activating transcription factor 6)
- BCL2 (BCL2 apoptosis regulator)
- CCL18 (C-C motif chemokine ligand 18)
- CCL2 (C-C motif chemokine ligand 2)
- CCL3 (C-C motif chemokine ligand 3)
- CCL3L1 (C-C motif chemokine ligand 3 like 1)
- CCL3L3 (C-C motif chemokine ligand 3 like 3)
- CCL4 (C-C motif chemokine ligand 4)
- CCL4L1 (C-C motif chemokine ligand 4 like 1)
- CCL4L2 (C-C motif chemokine ligand 4 like 2)
- CCL5 (C-C motif chemokine ligand 5)
- CD27 (CD27 molecule)
- CD3E (CD3 epsilon subunit of T-cell receptor complex)
- CD4 (CD4 molecule)
- CD40 (CD40 molecule)
- CD40LG (CD40 ligand)
- CD69 (CD69 molecule)
- CD8A (CD8 subunit alpha)
- CXCL10 (C-X-C motif chemokine ligand 10)
- CXCL11 (C-X-C motif chemokine ligand 11)
- CXCL12 (C-X-C motif chemokine ligand 12)
- CXCL13 (C-X-C motif chemokine ligand 13)
- EOMES (eomesodermin)
- FAS (Fas cell surface death receptor)
- FASLG (Fas ligand)
- G3BP1 (G3BP stress granule assembly factor 1)
- GFAP (glial fibrillary acidic protein)
- GSN (gelsolin)
- GZMB (granzyme B)
- GZMH (granzyme H)
- GZMM (granzyme M)
- HMOX1 (heme oxygenase 1)
- HSPA1A (heat shock protein family A (Hsp70) member 1A)
- ICAM1 (intercellular adhesion molecule 1)
- ICAM2 (intercellular adhesion molecule 2)
- IFIH1 (interferon induced with helicase C domain 1)
- IFIT1 (interferon induced protein with tetratricopeptide repeats 1)
- IFIT1B (interferon induced protein with tetratricopeptide repeats 1B)
- IFIT2 (interferon induced protein with tetratricopeptide repeats 2)
- IFNA1 (interferon alpha 1)
- IFNA10 (interferon alpha 10)
- IFNA13 (interferon alpha 13)
- IFNA14 (interferon alpha 14)
- IFNA16 (interferon alpha 16)
- IFNA17 (interferon alpha 17)
- IFNA2 (interferon alpha 2)
- IFNA21 (interferon alpha 21)
- IFNA4 (interferon alpha 4)
- IFNA5 (interferon alpha 5)
- IFNA6 (interferon alpha 6)
- IFNA7 (interferon alpha 7)
- IFNA8 (interferon alpha 8)
- IFNB1 (interferon beta 1)
- IFNG (interferon gamma)
- IFNL1 (interferon lambda 1)
- IFNL2 (interferon lambda 2)
- IFNL3 (interferon lambda 3)
- IKZF2 (IKAROS family zinc finger 2)
- IL10 (interleukin 10)
- IL12A (interleukin 12A)
- IL12B (interleukin 12B)
- IL15 (interleukin 15)
- IL18 (interleukin 18)
- IL1A (interleukin 1 alpha)
- IL1B (interleukin 1 beta)
- IL2 (interleukin 2)
- IL2RA (interleukin 2 receptor subunit alpha)
- IL4 (interleukin 4)
- IL5 (interleukin 5)
- IL6 (interleukin 6)
- IL7R (interleukin 7 receptor)
- IRF1 (interferon regulatory factor 1)
- IRF3 (interferon regulatory factor 3)
- ITGAM (integrin subunit alpha M)
- LTF (lactotransferrin)
- MKI67 (marker of proliferation Ki-67)
- MMP9 (matrix metallopeptidase 9)
- NQO1 (NAD(P)H quinone dehydrogenase 1)
- OAS1 (2'-5'-oligoadenylate synthetase 1)
- PDCD1 (programmed cell death 1)
- PRF1 (perforin 1)
- PSMB10 (proteasome 20S subunit beta 10)
- PSMB8 (proteasome 20S subunit beta 8)
- RIGI (RNA sensor RIG-I)
- RSAD2 (radical S-adenosyl methionine domain containing 2)
- SOCS1 (suppressor of cytokine signaling 1)
- SOCS3 (suppressor of cytokine signaling 3)
- TBK1 (TANK binding kinase 1)
- TBX21 (T-box transcription factor 21)
- TNF (tumor necrosis factor)
- XBP1 (X-box binding protein 1)
